Organism: Homo sapiens
Source: Gene Ontology annotations
Aspect: biological process
Evidence codes: IDA direct assay; IEA electronic annotation; IMP mutant phenotype; ISS sequence or structural similarity

Genes annotated directly (5):
- AQP1 (aquaporin 1 (Colton blood group)): involved in, IDA PMID:12766090
- AQP8 (aquaporin 8): involved in, ISS
- CFTR (CF transmembrane conductance regulator): involved in, IMP PMID:19621064
- PKP1 (plakophilin 1): involved in, IEA
- SLC5A1 (solute carrier family 5 member 1): involved in, IDA PMID:26945065

GO term: transepithelial water transport
The directed movement of water (H2O) from one side of an epithelium to the other.
Identifier: GO:0035377
Parent terms: is a water transport; is a epithelial fluid transport
